# response to sucrose

Organism: Drosophila melanogaster
Source: Gene Ontology annotations
Aspect: biological process
Evidence codes: IDA direct assay; IMP mutant phenotype

Any process that results in a change in state or activity of a cell or an organism (in terms of movement, secretion, enzyme production, gene expression, etc.) as a result of a sucrose stimulus.

Genes annotated directly (14):
- Glys (Glycogen synthase): involved in, IMP PMID:25692475
- PyK (Pyruvate kinase): involved in, IMP PMID:25692475
- ktub (king tubby): involved in, IMP PMID:23355467
- Pfk (Phosphofructokinase): involved in, IMP PMID:25692475
- ACC (Acetyl-CoA carboxylase): involved in, IMP PMID:25692475
- Desat1 (Desaturase 1): involved in, IMP PMID:23355467
- FASN1 (Fatty acid synthase 1): involved in, IMP PMID:25692475
- DopEcR (Dopamine/Ecdysteroid receptor): involved in, IMP PMID:22304923
- Mondo (mondo): involved in, IMP PMID:23355467
- Ac78C (Adenylyl cyclase 78C): involved in, IDA PMID:19046378
- Dop1R1 (Dopamine 1-like receptor 1): involved in, IMP PMID:22304923
- HHEX (Hematopoietically expressed homeobox): involved in, IMP PMID:23445342
- for (foraging): involved in, IDA PMID:17701979
- sgll (sugarlethal): involved in, IMP PMID:24739647

Further genes annotated to more specific terms (2):
PICK1, FASN2

Identifier: GO:0009744
Synonyms: response to sucrose stimulus
Parent terms: is a response to disaccharide
Child terms with annotated genes: cellular response to sucrose stimulus (7)
